microRNA set: BIM-BCL-xl complex (GO:0097140)
Species: Mus musculus
Database: miEAA, GO Annotations indirect mature

microRNAs (25):
mmu-miR-329-3p, mmu-miR-541-5p, mmu-miR-1188-5p, mmu-miR-10a-5p, mmu-miR-17-5p, mmu-miR-3071-5p, mmu-miR-344-3p, mmu-miR-500-3p, mmu-miR-24-3p, mmu-miR-466i-3p, mmu-miR-1941-5p, mmu-miR-106b-5p, mmu-miR-466i-5p, mmu-miR-9-5p, mmu-miR-29b-3p, mmu-miR-501-3p, mmu-miR-466k, mmu-miR-466d-5p, mmu-miR-878-5p, mmu-miR-466q, mmu-miR-338-5p, mmu-miR-466l-5p, mmu-miR-654-3p, mmu-miR-344c-3p, mmu-miR-362-3p
